Set: poly-pyrimidine tract binding (GO:0008187)
Species: Caenorhabditis elegans
Database: WormEnrichr library GO Molecular Function 2018
Set type: genes annotated to a Gene Ontology molecular function

Genes (9):
- exc-7 (RRM domain-containing protein)
- fox-1 (Sex determination protein fox-1)
- larp-1 (La-related protein 1)
- mex-5 (Zinc finger protein mex-5)
- pab-1 (Polyadenylate-binding protein)
- pab-2 (Polyadenylate-binding protein)
- pos-1 (RNA-binding protein pos-1)
- sup-26 (RRM domain-containing protein)
- uaf-1 (Splicing factor U2AF 65 kDa subunit)
